Gene list: polymeric cytoskeletal fiber (GO:0099513)
Species: Caenorhabditis elegans
Database: WormEnrichr library GO Cellular Component 2018
Set type: genes annotated to a Gene Ontology cellular component

Genes (70):
act-2, ani-1, B0280.2, ben-1, bmk-1, C06C3.3, C31C9.6, cap-2, ebp-1, ebp-2, ebp-3, feh-1, fln-1, ifa-1, ifa-4, klp-11, klp-12, klp-13, klp-15, klp-16, klp-17, klp-18, klp-19, klp-20, klp-3,
klp-4, klp-6, klp-7, lev-11, lis-1, mec-12, mec-17, mec-7, mua-3, mup-4, noca-1, osm-3, pak-1, plst-1, plx-1, ptrn-1, rpi-1, spd-1, spdl-1, tba-1, tba-2, tba-4, tba-5, tba-6, tba-7,
tba-8, tba-9, tbb-1, tbb-2, tbb-4, tbb-6, tbg-1, tppp-1, tpxl-1, twf-2, unc-104, unc-116, vab-10, vab-19, vab-8, W07G1.1, wip-1, wsp-1, Y19D2B.1, zen-4
